Set: PMC3209293__F6
Species: Homo sapiens
Database: Harmonizome dataset PFOCR Pathway Figure Associations 2023
Description: IA30-infected pigs fail to induce immune response genes associated with pattern recognition of viruses and cytokine and immune cell responses in the lung (Pathway Figure Optical Character Recognition, )
Study: PMC3209293
Link: https://pfocr.wikipathways.org/figures/PMC3209293__F6.html
Set type: pathway

Genes (24):
BLNK, BTK, CCR1, CD40, CXCL10, FCER1G, GBP2, ICAM1, IFIH1, IFNB1, IGF1R, IRF7, JAK3, KLRK1, LCP2, MYD88, PIK3AP1, PSME1, PSME2, SYK, TLR8, TNF, TNFSF13B, TYROBP
